microRNA set: CCUUCAU
Species: Gallus gallus
Database: miEAA, miRBase Seed family mature

microRNAs (2):
- gga-miR-205a
- gga-miR-205b
